Gene set: cytomegalovirus infections
Species: Homo sapiens
Database: Harmonizome dataset GAD Gene-Disease Associations
Description: A Herpesviridae infectious disease that results_in infection in animals and humans, has_agent Cytomegalovirus, which is transmitted_by contact with the infected person's bodily fluids or transmitted_by sexual contact, or transmitted_by blood transfusions.. Infection with CYTOMEGALOVIRUS, characterized by enlarged cells bearing intranuclear inclusions. Infection may be in almost any organ, but the salivary glands are the most common site in children, as are the lungs in adults. (Experimental Factor Ontology, EFO_0001062)
Set type: disease
Association: gene-disease associations curated from genetic association studies
Measurement: genetic association by data aggregation from genome-wide association and other genetic association studies

Genes (9):
- HLA-DRB1 (major histocompatibility complex, class II, DR beta 1)
- CCR5 (C-C motif chemokine receptor 5)
- CD209 (CD209 molecule)
- IL10 (interleukin 10)
- HLA-C (major histocompatibility complex, class I, C)
- TLR9 (toll like receptor 9)
- MBL2 (mannose binding lectin 2)
- HLA-B (major histocompatibility complex, class I, B)
- HLA-A (major histocompatibility complex, class I, A)
